# nucleotide-excision repair factor 3 complex

Organism: Bos taurus
Source: Gene Ontology annotations
Aspect: cellular component
Evidence codes: IBA biological aspect of ancestor

One of several protein complexes involved in nucleotide-excision repair; possesses endodeoxynuclease and DNA helicase activities. In S. cerevisiae, it is composed of Rad2p and the core TFIIH-Ssl2p complex (core TFIIH is composed of Rad3p, Tfb1p, Tfb2p, Ssl1p, Tfb4p and Tfb5p. Note that Ssl2p is also called Rad25p).

Genes annotated directly (1):
- ERCC3 (ERCC excision repair 3, TFIIH core complex helicase subunit): part of, IBA

Identifier: GO:0000112
Synonyms: NEF3 complex
Parent terms: is a nucleotide-excision repair complex
